Organism: Mus musculus (genes given as human orthologs)
Source: Harmonizome dataset MPO Gene-Phenotype Associations
Set type: phenotype
Association: gene-phenotype associations from phenotyping studies of knockout mice
Measurement: association by various assays depending on phenotype

Genes (21):
ABI2, AGTR2, CAV1, CD81, CLSTN3, CTNND1, DPYSL4, EIF4EBP2, GABBR2, GABRA5, HDAC2, MAPT, NFIX, PRNP, PTPN6, RELN, RGS2, SLC1A2, TLR3, TNR, TRIB2

Gene list: abnormal hippocampus ca1 region morphology
any structural anomaly of a cytoarchitectural subregion of the Ammon's horn region of the hippocampal formation consisting primarily of pyramidal neurons; the pyramidal neurons of CA1 receive projections from pyramidal neurons of CA3 via the Schaffer collaterals and send outputs to the entorhinal cortex and to the subiculum (Mammalian Phenotype Ontology, MP_0008263)
Link: http://www.informatics.jax.org/searches/Phat.cgi?id=MP:0008263
